Gene set: GOBP_NEGATIVE_REGULATION_OF_MIRNA_PROCESSING
Species: Homo sapiens
Database: MSigDB 2026.2.Hs, GO biological process
Description: negative regulation of miRNA processing
Exact source: GO:1903799

Members (8):
- ZC3H10 (zinc finger CCCH-type containing 10)
- STAT3 (signal transducer and activator of transcription 3)
- HOXB-AS3 (HOXB cluster antisense RNA 3)
- HNF1A (HNF1 homeobox A)
- LIN28A (lin-28 RNA binding posttranscriptional regulator A)
- IL6 (interleukin 6)
- LIN28B (lin-28 RNA binding posttranscriptional regulator B)
- BCDIN3D (BCDIN3 domain containing RNA methyltransferase)
